# atheroma

Organism: Homo sapiens
Source: Harmonizome dataset GeneRIF Biological Term Annotations
Set type: biological term
Association: gene-biological term associations from literature-supported statements describing functions of genes
Measurement: association by literature curation

Genes (30):
ABCA1, ACE, ACE2, AGT, AGTR1, AHSG, BIRC5, BSG, CD14, CD163, CD40, CD44, CD81, CNR1, CRP, CTSS, F2, FGF23, HMOX1, IBSP, MAPK14, MPO, NAMPT, NTN1, PLA2G7,
PLIN1, RELA, S100A12, TLR4, TP53
